Oncocytoma renal
Homo sapiens, Enrichr library Rare Diseases AutoRIF Gene Lists

Set type: genes associated with a disease
Resource: https://amp.pharm.mssm.edu/geneshot/

Genes (328):
ABL2, ACE, ACE2, ACTG1, ADM, AFP, AGA, AIDA, AIFM1, ALAD, ALK, AMACR, AMH, AMT, AMY1A, ANG, ANKRD2, ANO1, AP1M2, APC, AQP1, AQP2, AQP6, ASL, ATP5F1A,
ATP5PD, ATP5PF, ATP6V1G3, AXL, BAD, BAG2, BAK1, BAP1, BAX, BAZ1A, BCL2, BCL2L1, BCR, BIRC7, BMF, BMI1, BNIP3L, BOK, BRAF, BRCA1, BSND, BTK, C2, C5, CA2,
CA9, CACNG7, CAD, CALB1, CARS1, CASP3, CAST, CAV1, CBS, CCM2, CCND1, CCND3, CD14, CD24, CD34, CD4, CD44, CD63, CD68, CD69, CD82, CD9, CDC73, CDH1, CDH16,
CDH17, CDKN1A, CDKN1B, CDKN2A, CDR2, CEACAM5, CKAP4, CLCNKB, CLDN1, CLDN3, CLDN4, CLDN7, COIL, COX5A, COX5B, CPQ, CSF1R, CSK, CSNK2A1, CTAG1B, CTLA4, CTSH, CTSK, CXCL12, CXCL5,
CXCR3, CXCR4, DEFB1, DLG2, DPP4, EGFR, EGLN2, EN2, EPCAM, ERBB2, ERBB4, FAAH2, FAT1, FBN3, FGF3, FGFR1, FGFR3, FH, FHIT, FLCN, FLT1, FN1, FNIP1, FNIP2, FOLH1,
FUT8, FXYD2, FXYD3, FYN, GAL, GALT, GAN, GAPDH, GAS6, GATA3, GCLC, GGT1, GPBAR1, GPC3, GSTP1, HAL, HAS1, HAS2, HAS3, HAVCR1, HCCS, HCK, HGF, HIF1A, HK2,
HLA-A, HLA-G, HMBS, HMGA2, HNF1B, HOXA9, HP, HPRT1, ICAM1, IDE, INS, JAK1, JAK3, KCNN4, KDM4C, KDM6B, KDR, KISS1, KIT, KL, KLK1, KLK6, KLK7, KRT14, KRT20,
KRT7, KY, LAMP1, LDHA, LGALS3, LRAT, MAGEA3, MAGEA4, MAL, MAL2, MARCO, MATK, MAVS, MCM2, MDM2, ME2, ME3, MED1, MEN1, MEST, MGMT, MIA, MIB1, MIP, MITF,
MKI67, MLANA, MLH1, MMP2, MOK, MSH2, MSH6, MST1R, MTOR, MUC1, MUC2, MVD, MYC, NAMPT, NAPSA, NDUFS3, NF2, NIBAN1, NKX6-2, NODAL, NONO, NPHP4, NR5A1, NSF, OAT,
OCM, OSCAR, OXR1, PAX2, PAX3, PAX8, PBRM1, PCNA, PDGFRA, PDHB, PDXDC1, PGC, PIK3CA, PKD2, PKHD1, PLIN2, PMS2, PNKD, POLE, POLG, POLR2A, POR, PPARGC1A, PPIA, PRC1,
PRCC, PREP, PRKAR1A, PROM2, PRSS8, PTEN, PTGS2, PTH, PTK7, PTPN11, PTPN6, PTPRC, PTS, PVALB, PXN, RASSF1, RB1, REN, RHCG, RHEB, RIOX1, RIOX2, RNF115, RPS6KB2, S100A1,
S100A11, S100P, SCGN, SCT, SDC1, SDHA, SDHB, SDHC, SDHD, SETD2, SETD3, SF1, SLC13A2, SLC26A4, SLC2A1, SLC3A2, SLC4A4, SLC5A3, SLK, SMYD2, SPART, SPP1, SRC, SRM, SRMS,
STAR, STAT3, STK3, SYK, SYNGR3, TAP2, TBP, TF, TFAM, TFE3, TFEB, TGFB1, TK1, TNN, TOP2A, TP53, TSC1, TSC2, VCAM1, VDR, VEGFA, VHL, VIM, WNT5A, WT1,
XPA, ZAN, ZFP42
